Disease: X-linked reticulate pigmentary disorder
Species: Mus musculus
Database: Alliance of Genome Resources disease annotations
Description: A pigmentation disease characterized by early onset of recurrent respiratory infections, failure to thrive resulting from inflammatory gastroenteritis or colitis, and reticular pigmentation abnormalities of the skin in hemizygous males and only pigmentary abnormalities along the lines of Blaschko in heterozygous females that has material basis in mutation in the POLA1 gene on chromosome Xp22.1-p21.3.
Identifier: DOID:0111834
Synonyms: familial cutaneous amyloidosis; Partington disease; PDR; Pigmentary disorder, reticulate, with systemic manifestations, X-linked; reticulate pigmentary disorder with systemic manifestations; X-linked reticulate pigmentary disorder with systemic manifestations
Parent terms: is a X-linked monogenic disease; is a pigmentation disease; is a Familial Amyloidosis; is a Genetic Skin Diseases
Evidence codes: IEA electronic annotation

Associated genes (1):
- Pola1 (polymerase (DNA directed), alpha 1): implicated via orthology, IEA based on POLA1 (Hsa)
